# PMC9263421-mmc2.xlsx-Table S5 P2 MN down-Unnamed 2

Organism: Homo sapiens
Source: Enrichr library Rummagene signatures
Set type: gene sets mined from supplementary tables of open-access papers
Resource: https://rummagene.com/

Labelled down (25):
ALDOA CASP3 CBX5 CD47 CHEK1 CRYZL1 CST7 EGF ENTPD3 FOLH1 FOLH1B IGF1 IL1B KPNB1 LYN NME1-NME2 NME2 NME2P1 POR SNX4 SRC TOP1 XPNPEP1 XRCC6 YWHAZ

Study: PMC9263421
